UTS2B (Homo sapiens): relations recorded in curated interaction databases

UTS2B interacts with RPN1 (IntAct/BioGRID) [PMID 30021884]; UTS2R (BioGRID/HPRD) [PMID 14550283].